Fructose metabolism in proximal tubules
Rattus norvegicus, Wikipathways, Enrichment Map gene sets

Identifier: WP3894

Genes (17):
Aldob, Slc5a10, Psme3, Mfsd4b, Fbp1, Pfkl, Tpi1, Hk1, Khk, Sord, G6pc1, Pfkp, Akr1b1, Slc2a5, Gpi, Tkfc, Aldoa
